microRNA set: Acute Kidney Injury
Species: Mus musculus
Database: miEAA, MNDR mature

microRNAs (6):
mmu-miR-128-3p, mmu-miR-181c-5p, mmu-miR-203-3p, mmu-miR-204-5p, mmu-miR-21a-5p, mmu-miR-483-5p
